Organism: Sus scrofa
Source: Gene Ontology annotations
Aspect: cellular component
Evidence codes: IBA biological aspect of ancestor; IEA electronic annotation; ISS sequence or structural similarity

Genes annotated directly (14):
- SCAMP1 (secretory carrier membrane protein 1): located in, ISS; IEA
- RAB32 (RAB32, member RAS oncogene family): located in, IEA | is active in, IBA
- RAB11A (RAB11A, member RAS oncogene family): located in, ISS; IEA
- PARP12 (poly(ADP-ribose) polymerase family member 12): is active in, IEA
- OPTN (optineurin): located in, ISS; IEA
- GOLGA1 (golgin A1): located in, IEA | part of, IEA
- SCOC (short coiled-coil protein): colocalizes with, IBA
- ATP7B (ATPase copper transporting beta): colocalizes with, IEA | located in, IEA
- PLEKHA8 (pleckstrin homology domain containing A8): is active in, IEA | located in, IEA
- GBA1 (glucosylceramidase beta 1): located in, IEA; ISS
- ELAPOR1 (endosome-lysosome associated apoptosis and autophagy regulator 1): colocalizes with, IBA; IEA
- SLC35B2 (solute carrier family 35 member B2): is active in, IEA
- FURIN (furin, paired basic amino acid cleaving enzyme): is active in, IBA; IEA | located in, IEA
- ARL1 (ADP ribosylation factor like GTPase 1): part of, IEA

Genes annotated directly: located in, IEA (64):
- AP1G1 (adaptor related protein complex 1 subunit gamma 1)
- AP4E1 (adaptor related protein complex 4 subunit epsilon 1)
- ARFRP1 (ADP ribosylation factor related protein 1)
- ATP7A (ATPase copper transporting alpha)
- AZIN2 (antizyme inhibitor 2)
- B4GALT5 (beta-1,4-galactosyltransferase 5)
- BECN1 (beclin 1)
- BICD1 (BICD cargo adaptor 1)
- BIRC6 (baculoviral IAP repeat containing 6)
- CA4 (carbonic anhydrase 4)
- CDH1 (cadherin 1)
- CHAC1 (ChaC glutathione specific gamma-glutamylcyclotransferase 1)
- CLIP3 (CAP-Gly domain containing linker protein 3)
- CLN3 (CLN3 lysosomal/endosomal transmembrane protein, battenin)
- DNAAF6 (dynein axonemal assembly factor 6)
- DPY30 (dpy-30 histone methyltransferase complex regulatory subunit)
- EIPR1 (EARP complex and GARP complex interacting protein 1)
- FER1L6 (fer-1 like family member 6)
- FUT4 (fucosyltransferase 4)
- FUT7 (fucosyltransferase 7)
- FUT9 (fucosyltransferase 9)
- GBF1 (golgi brefeldin A resistant guanine nucleotide exchange factor 1)
- GCNT1 (glucosaminyl (N-acetyl) transferase 1)
- GGA1 (golgi associated, gamma adaptin ear containing, ARF binding protein 1)
- GH1 (growth hormone 1)
- GOLT1A (golgi transport 1A)
- GORAB (golgin, RAB6 interacting)
- GPER1 (G protein-coupled estrogen receptor 1)
- GPR108 (G protein-coupled receptor 108)
- HOOK2 (hook microtubule tethering protein 2)
- LOC100622718 (syntaxin-8)
- LRRK2 (leucine rich repeat kinase 2)
- MYO18A (myosin XVIIIA)
- NBEA (neurobeachin)
- NMNAT2 (nicotinamide nucleotide adenylyltransferase 2)
- OCRL (OCRL inositol polyphosphate-5-phosphatase)
- OSBP (oxysterol binding protein)
- OSBPL10 (oxysterol binding protein like 10)
- OSBPL11 (oxysterol binding protein like 11)
- OSBPL9 (oxysterol binding protein like 9)
- OTOF (otoferlin)
- PCSK1N (proprotein convertase subtilisin/kexin type 1 inhibitor)
- PIK3C2A (phosphatidylinositol-4-phosphate 3-kinase catalytic subunit type 2 alpha)
- PLPP3 (phospholipid phosphatase 3)
- POSTN (periostin)
- RAB13 (RAB13, member RAS oncogene family)
- RAB14 (RAB14, member RAS oncogene family)
- RAB21 (RAB21, member RAS oncogene family)
- RAB7B (RAB7B, member RAS oncogene family)
- RELCH (RAB11 binding and LisH domain, coiled-coil and HEAT repeat containing)
- SLC2A4 (solute carrier family 2 member 4)
- SLC39A9 (solute carrier family 39 member 9)
- SNX9 (sorting nexin 9)
- STX10 (syntaxin 10)
- STX16 (syntaxin 16)
- STX4 (syntaxin 4)
- STX6 (syntaxin 6)
- TAS2R16 (taste 2 receptor member 16)
- TGFBI (transforming growth factor beta induced)
- TMEM45B (transmembrane protein 45B)
- VAMP7 (vesicle associated membrane protein 7)
- VPS54 (VPS54 subunit of GARP complex)
- WDR11 (WD repeat domain 11)
- WIPI1 (WD repeat domain, phosphoinositide interacting 1)

Genes annotated directly: is active in, IBA | located in, IEA (31):
BACE1, RAB38, CHST4, SLC24A5, PHETA1, FAM91A1, CHST2, ATP9A, TBC1D23, VAMP4, GGA3, CLVS2, IGF2R, CNST, PHETA2, RAB29, CCDC91, KLHL20, RAB30, GSAP, AP4M1, MARCHF4, GCC2, MLANA, AP4B1,
YIPF6, MARCHF9, C12H17orf75, MS4A7, CLVS1, GGA2

Genes annotated directly: is active in, IBA (37):
- AP3M1 (adaptor related protein complex 3 subunit mu 1)
- PCSK4 (proprotein convertase subtilisin/kexin type 4)
- ARFGEF2 (ADP ribosylation factor guanine nucleotide exchange factor 2)
- AP1M1 (adaptor related protein complex 1 subunit mu 1)
- LOC100524972 (membrane-spanning 4-domains subfamily A member 6A)
- GOLPH3L (golgi phosphoprotein 3 like)
- ATP8B3 (ATPase phospholipid transporting 8B3)
- TRAPPC9 (trafficking protein particle complex subunit 9)
- CCDC186 (coiled-coil domain containing 186)
- DOP1A (DOP1 leucine zipper like protein A)
- A0A287AQB5
- PI4K2B (phosphatidylinositol 4-kinase type 2 beta)
- SYS1 (SYS1 golgi trafficking protein)
- ARFGEF1 (ADP ribosylation factor guanine nucleotide exchange factor 1)
- LOC100523747 (phospholipid-transporting ATPase IB)
- M6PR (mannose-6-phosphate receptor, cation dependent)
- BACE2 (beta-secretase 2)
- AP2B1 (adaptor related protein complex 2 subunit beta 1)
- PI4K2A (phosphatidylinositol 4-kinase type 2 alpha)
- LOC100522551
- ATP8B4 (ATPase phospholipid transporting 8B4 (putative))
- ATP8B1 (ATPase phospholipid transporting 8B1)
- AP1M2 (adaptor related protein complex 1 subunit mu 2)
- PHAF1 (phagosome assembly factor 1)
- A0A5G2QCF0
- ARAP1 (ArfGAP with RhoGAP domain, ankyrin repeat and PH domain 1)
- AP3B1 (adaptor related protein complex 3 subunit beta 1)
- LOC100625134 (phospholipid-transporting ATPase IB)
- TRAPPC6A (trafficking protein particle complex subunit 6A)
- ATP8B2 (ATPase phospholipid transporting 8B2)
- ATP8A1 (ATPase phospholipid transporting 8A1)
- AP1B1 (adaptor related protein complex 1 subunit beta 1)
- PCSK7 (proprotein convertase subtilisin/kexin type 7)
- LOC100156421 (phospholipid-transporting ATPase FetA)
- YIPF7 (Yip1 domain family member 7)
- ARL5B (ADP ribosylation factor like GTPase 5B)
- ARL5A (ADP ribosylation factor like GTPase 5A)

Further genes annotated to more specific terms (29):
AFTPH ARF1 ARFIP1 ASAP1 ATP2C2 BAIAP3 BOK BPNT2 CABP7 CD2AP CERK CLBA1 MMP24 MYO1B PI4KB RAB11FIP3 SCAMP2 SCAMP3 SCAMP4 SCAMP5 SLC66A2 SLC9A8 ST3GAL1 STING1 STX11
TEPSIN TMEM165 TMEM79 TRIM3

GO term: trans-Golgi network
The network of interconnected tubular and cisternal structures located within the Golgi apparatus on the side distal to the endoplasmic reticulum, from which secretory vesicles emerge. The trans-Golgi network is important in the later stages of protein secretion where it is thought to play a key role in the sorting and targeting of secreted proteins to the correct destination.
Identifier: GO:0005802
Synonyms: TGN; trans Golgi network
Parent terms: is a Golgi apparatus subcompartment
Child terms with annotated genes: trans-Golgi network membrane (34)
